Organism: Homo sapiens
Source: DSigDB
Evidence: text mining of abstracts

Genes named with it (4):
- AKR1B1 (aldo-keto reductase family 1 member B): PMID 22027561, 22273727, 24753613, 24576492, 20563931, 23294617
- SLC7A1 (solute carrier family 7 member 1): PMID 22007468, 24468924, 24535285, 24573460, 23676468, 20730965
- ESR1 (estrogen receptor 1): PMID 24040167, 23220035, 22179484, 24228746, 22049059, 20534002
- HSD17B4 (hydroxysteroid 17-beta dehydrogenase 4): PMID 21074918, 22833176, 24261694, 24631976, 22841106, 23718122

Compound: dibutyl phthalate
